GO term: D-galacturonate metabolic process
Species: Arabidopsis thaliana
Database: Gene Ontology annotations
Description: The chemical reactions and pathways involving D-galacturonate, the D-enantiomer of galacturonate, the anion of galacturonic acid. D-galacturonic acid is a component of plant gums and bacterial cell walls.
Identifier: GO:0046396
Synonyms: D-galacturonate metabolism
Parent terms: is a monosaccharide metabolic process; is a monocarboxylic acid metabolic process
Aspect: biological process
Evidence codes: IDA direct assay

Genes annotated directly (1):
- GalAK (galacturonic acid kinase): acts upstream of or within, IDA PMID:19509290
